Organism: Bos taurus
Source: Gene Ontology annotations
Aspect: biological process
Evidence codes: IEA electronic annotation

Genes annotated directly (2):
- GCK (glucokinase): involved in, IEA
- LRP5 (LDL receptor related protein 5): involved in, IEA

Further genes annotated to more specific terms (10):
- ENO1 (enolase 1)
- GAPDH (glyceraldehyde-3-phosphate dehydrogenase)
- HK2 (hexokinase 2)
- PFKL (phosphofructokinase, liver type)
- PFKM (phosphofructokinase, muscle)
- PFKP (phosphofructokinase, platelet)
- PGAM1 (phosphoglycerate mutase 1)
- PGAM2 (phosphoglycerate mutase 2)
- PGK1 (phosphoglycerate kinase 1)
- PKM (pyruvate kinase M1/2)

GO term: glucose catabolic process
The chemical reactions and pathways resulting in the breakdown of glucose, the aldohexose gluco-hexose.
Identifier: GO:0006007
Synonyms: glucose breakdown; glucose catabolism; glucose degradation
Parent terms: is a glucose metabolic process; is a hexose catabolic process
Child terms with annotated genes: canonical glycolysis (10)
